SORIVUDINE
Homo sapiens, Probes & Drugs

Targets (5):
- DNK: biochemical pActivity 4.55
- GAG-POL: modulator
- RPL7 (ribosomal protein L7): inhibitor; drug target
- TK2 (thymidine kinase 2): biochemical pActivity 4.68
- TKT (transketolase): biochemical pActivity 5.44
